# protein transmembrane transport

Organism: Bos taurus
Source: Gene Ontology annotations
Aspect: biological process
Evidence codes: IEA electronic annotation

The process in which a protein is transported across a membrane.

Genes annotated directly: involved in, IEA (6):
BLOC1S3 HPSE PRF1 SEC61G TIMM22 TMED10

Further genes annotated to more specific terms (44):
TIMM17B PEX10 C2CD5 A0A3Q1N2B6 PEX6 DNAJC19 TRAM1 SRP54 PAM16 PEX2 TIMM21 TOMM40L PEX12 SEC61A2 PEX7 SEC63 TOMM20L G1K1D0 TRAM2 PEX13 TIMM44 TIMM50 LONP2 PEX5 TIMM17A
SEC61A1 LOC615521 GRPEL2 PEX14 TOMM20 HSPA5 TOMM7 TRAM1L1 PEX26 A0ABI0NSY0 SEC62 TIMM23 ROMO1 SRP14 GRPEL1 A0AAF6YN83 TOMM40 HSPA4 TOMM22

Identifier: GO:0071806
Synonyms: protein membrane transport
Parent terms: is a protein transport; is a transmembrane transport
Child terms with annotated genes: intracellular protein transmembrane transport (45)
